Organism: Caenorhabditis elegans
Source: Alliance of Genome Resources disease annotations
Evidence codes: IEA electronic annotation

Associated genes (2):
- ldb-1 (LIM domain-binding protein 1;LIM interaction domain-containing protein): implicated via orthology, IEA based on Ldb1 (Mmu)
- lim-6 (LIM/homeobox protein lim-6): implicated via orthology, IEA based on LMX1B (Hsa), Lmx1b (Mmu)

Disease: nail-patella syndrome
A syndrome characterized by nail dysplasia and absent or hypoplastic patellae that has material basis in heterozygous mutation in the LMX1B gene on chromosome 9q33.3.
Identifier: DOID:9467
Synonyms: Fong disease; hereditary onychoostedysplasia; Hereditary Onycho-Osteodysplasia; Hereditary Osteo-Onychodysplasia; iliac horn syndrome; NPS
Parent terms: is a autosomal dominant disease; is a syndrome; is a arthropathy; is a nail disease; is a Multiple Abnormalities
